Organism: Rattus norvegicus
Source: miEAA, GO Annotations indirect mature

microRNAs (1):
rno-miR-30e-5p

microRNA set: positive regulation of the force of heart contraction by epinephrine-norepinephrine (GO:0001997)
